Organism: Gallus gallus
Source: Gene Ontology annotations
Aspect: biological process
Evidence codes: IBA biological aspect of ancestor; IEA electronic annotation

Genes annotated directly (2):
- SCAF4 (SR-related CTD associated factor 4): involved in, IBA; IEA
- SCAF8 (SR-related CTD associated factor 8): involved in, IEA

GO term: negative regulation of termination of RNA polymerase II transcription, poly(A)-coupled
Any process that stops, prevents or reduces the frequency, rate or extent of termination of RNA polymerase II transcription, poly(A)-coupled.
Identifier: GO:2000805
Parent terms: is a negative regulation of termination of RNA polymerase II transcription; is a regulation of termination of RNA polymerase II transcription, poly(A)-coupled
Regulates: negatively regulates termination of RNA polymerase II transcription, poly(A)-coupled
